Phenotype: increased susceptibility to parasitic infection
Species: Mus musculus
Database: Mouse Genome Informatics, Mammalian Phenotype annotations of single-gene genotypes
Description: greater likelihood that an organism will develop ill effects from a parasitic infection or from components of or toxins produced by parasites
Identifier: MP:0005027
Synonyms: decreased resistance to parasitic infection; increased susceptibility to parasite infection
Parent terms: is a increased susceptibility to infection; is a abnormal susceptibility to parasitic infection
Child terms with annotated genes: increased susceptibility to parasitic infection induced morbidity/mortality (10)

Genes whose perturbation gives this phenotype (95):
- Ahnak (AHNAK nucleoprotein): Ahnak<tm1Vtm>/Ahnak<tm1Vtm> PMID:18191595
- Apoe (apolipoprotein E): Apoe<tm1Unc>/Apoe<tm1Unc> PMID:17296788
- Aqp4 (aquaporin 4): Aqp4<tm1.1Lmno>/Aqp4<tm1.1Lmno> PMID:23277579
- Bcl3 (B cell leukemia/lymphoma 3): Bcl3<tm1Sbn>/Bcl3<tm1Sbn> PMID:9133427
- Ccl2 (C-C motif chemokine ligand 2): Ccl2<tm1Rol>/Ccl2<tm1Rol> PMID:19641038
- Ccr1 (C-C motif chemokine receptor 1): Ccr1<tm1Gao>/Ccr1<tm1Gao> PMID:9166425
- Cd24a (CD24a antigen): Cd24a<tm1Pjln>/Cd24a<tm1Pjln> PMID:9028339
- Cd4 (CD4 antigen): Cd4<tm1Knw>/Cd4<tm1Knw> PMID:14688093
- Cd44 (CD44 antigen): Cd44<tm1Mak>/Cd44<tm1Mak> PMID:9310473
- Ciita (class II transactivator): Ciita<tm1Ccum>/Ciita<tm1Ccum> PMID:9164958
- Csf2 (colony stimulating factor 2 (granulocyte-macrophage)): Csf2<tm1Ard>/Csf2<tm1Ard> PMID:11119498
- Cst7 (cystatin F (leukocystatin)): Cst7<tm1.2Arte>/Cst7<tm1.2Arte> PMID:27067058
- Ctnnb1 (catenin beta 1): Ctnnb1<tm1(Nfkbia)Rsu>/Ctnnb1<+> PMID:11585809
- Cxcr2 (C-X-C motif chemokine receptor 2): Cxcr2<tm1Mwm>/Cxcr2<tm1Mwm> PMID:11714818
- Dusp4 (dual specificity phosphatase 4): Dusp4<tm1Plev>/Dusp4<tm1Plev> PMID:21085614
- Ebi3 (Epstein-Barr virus induced gene 3): Ebi3<tm1Rsb>/Ebi3<tm1Rsb> PMID:15756639
- Fas (Fas cell surface death receptor): Fas<tm1Osa>/Fas<tm1Osa> PMID:12594834
- Fcer1g (Fc receptor, IgE, high affinity I, gamma polypeptide): Fcer1g<tm1Rav>/Fcer1g<tm1Rav> PMID:20664169
- Flt3l (FMS-like tyrosine kinase 3 ligand): Flt3l<tm1Imx>/Flt3l<tm1Imx> PMID:22615130
- Gbp2 (guanylate binding protein 2): Gbp2<tm1.1Kpf>/Gbp2<tm1.1Kpf> PMID:23248289
- Gnai2 (G protein subunit alpha i2): Gnai2<tm1Lbi>/Gnai2<tm1Lbi> PMID:17242370
- H2-Ab1 (histocompatibility 2, class II antigen A, beta 1): H2-Ab1<b-tm1Doi>/H2-Ab1<b-tm1Doi> PMID:9164958
- Hmox1 (heme oxygenase 1): Hmox1<tm1Mlee>/Hmox1<tm1Mlee> PMID:19706490
- Ier3 (immediate early response 3): Ier3<tm1Mxw>/Ier3<tm1Mxw> PMID:19923449
- Ifi47 (interferon gamma inducible protein 47): Ifi47<tm1Gat>/Ifi47<tm1Gat> PMID:11457893
- Ifng (interferon gamma): Ifng<tm1Ts>/Ifng<tm1Ts> PMID:9794653; Ifng<tm1Ts>/Ifng<tm1Ts> PMID:7908325; Ifng<tm1Ts>/Ifng<tm1Ts> PMID:8892638
- Ifngr1 (interferon gamma receptor 1): Ifngr1<tm1Agt>/Ifngr1<tm1Agt> PMID:10329607
- Igha (immunoglobulin heavy constant alpha): Igha<tm1Grh>/Igha<tm1Grh> PMID:11748158
- Ighm (immunoglobulin heavy constant mu): Ighm<tm1Cgn>/Ighm<tm1Cgn> PMID:11748158; Ighm<tm1Cgn>/Ighm<tm1Cgn> PMID:20664169; Ighm<tm1Che>/Ighm<tm1Che> PMID:11748158
- Igtp (interferon gamma induced GTPase): Igtp<tm1Gvw>/Igtp<tm1Gvw> PMID:10639151
- Iigp1 (interferon inducible GTPase 1): Iigp1<tm1.1Jcho>/Iigp1<tm1.1Jcho> PMID:16304607
- Il10 (interleukin 10): Il10<tm1Cgn>/Il10<tm1Cgn> PMID:17600128; Il10<tm1Cgn>/Il10<tm1Cgn> PMID:19941312
- Il10ra (interleukin 10 receptor, alpha): Il10ra<tm1.2Jack>/Il10ra<tm1.2Jack> PMID:19941312
- Il12a (interleukin 12a): Il12a<tm1Jm>/Il12a<tm1Jm> PMID:8766560
- Il12b (interleukin 12b): Il12b<tm1Jm>/Il12b<tm1Jm> PMID:8766560
- Il13 (interleukin 13): Il13<tm2Anjm>/Il13<tm2Anjm> PMID:10330435; Il4/Il13<tm3Anjm>/Il4/Il13<tm3Anjm> PMID:10330435; Il13<tm1Anjm>/Il13<tm1Anjm> PMID:12150887; 1 more
- Il15 (interleukin 15): Il15<tm1Imx>/Il15<tm1Imx> PMID:15845528
- Il17rb (interleukin 17 receptor B): Il17rb<tm1Anjm>/Il17rb<tm1Anjm> PMID:20200518
- Il18 (interleukin 18): Il18<tm1Liew>/Il18<tm1Liew> PMID:10453027
- Il25 (interleukin 25): Il25<tm1Anjm>/Il25<tm1Anjm> PMID:16606668; Il25<tm1Dart>/Il25<tm1Dart> PMID:16606667
- Il27ra (interleukin 27 receptor, alpha): Il27ra<tm1Mak>/Il27ra<tm1Mak> PMID:11672539
- Il3 (interleukin 3): Il3<tm1Glli>/Il3<tm1Glli> PMID:9510253
- Il31ra (interleukin 31 receptor A): Il31ra<tm1Ngh>/Il31ra<tm1Ngh> PMID:17353366
- Il33 (interleukin 33): Il33<tm1Aki>/Il33<tm1Aki> PMID:22331917; Il33<tm1Amgn>/Il33<tm1Amgn> PMID:23248269
- Il4 (interleukin 4): Il4/Il13<tm3Anjm>/Il4/Il13<tm3Anjm> PMID:10330435; Il4/Il13<tm3Anjm>/Il4/Il13<tm3Anjm> PMID:10679097; Il4<tm2Nnt>/Il4<tm2Nnt> PMID:10679097
- Il4ra (interleukin 4 receptor, alpha): Il4ra<tm1Fbb>/Il4ra<tm1Fbb> PMID:15142530; Il4ra<tm1Sz>/Il4ra<tm1Sz> PMID:9492006
- Il5 (interleukin 5): Il5<tm1Anjm>/Il5<tm1Anjm> PMID:12150887
- Il5ra (interleukin 5 receptor, alpha): Il5ra<tm1Ktk>/Il5ra<tm1Ktk> PMID:8630733
- Il6 (interleukin 6): Il6<tm1Mur>/Il6<tm1Mur> PMID:9169772
- Il6st (interleukin 6 signal transducer): Il6st<tm1Ard>/Il6st<tm1Ard> PMID:11457894
- Il9 (interleukin 9): Il9<tm1Anjm>/Il9<tm1Anjm> PMID:11070175; Il9<tm1Flv>/Il9<tm1Flv> PMID:24138883
- Irgm1 (immunity-related GTPase family M member 1): Irgm1<tm1Gat>/Irgm1<tm1Gat> PMID:11457893
- Irgm2 (immunity-related GTPase family M member 2): Irgm2<em1Myam>/Irgm2<em1Myam> PMID:34078740
- Itgb7 (integrin beta 7): Itgb7<tm1Cgn>/Itgb7<tm1Cgn> PMID:15155674
- Itk (IL2 inducible T cell kinase): Itk<tm1Litt>/Itk<tm1Litt> PMID:10213685
- Itpkb (inositol 1,4,5-trisphosphate 3-kinase B): Itpkb<tm1Ssch>/Itpkb<tm1Ssch> PMID:14517551
- Jchain (immunoglobulin joining chain): Jchain<tm1Jse>/Jchain<tm1Jse> PMID:17056558
- Kit (Kit proto-oncogene receptor tyrosine kinase): Kit<W-sh>/Kit<W-sh> PMID:20664169
- Klra8 (killer cell lectin-like receptor, subfamily A, member 8): Klra8<Cmv1-r>/Klra8<Cmv1-r> PMID:15784573
- Lepr (leptin receptor): Lepr<tm1.1Rll>/Lepr<tm1.1Rll> PMID:21393862; Lepr<tm1.1Rll>/Lepr<+> PMID:21393862
- Lgals3 (lectin, galactose binding, soluble 3): Lgals3<tm1Ftl>/Lgals3<tm1Ftl> PMID:16723706
- Lta (lymphotoxin A): Lta/Tnf<tm1Eug>/Lta/Tnf<tm1Eug> PMID:8671586
- Ltb (lymphotoxin B): Ltb<tm1Krn>/Ltb<tm1Krn> PMID:12115620
- Lyst (lysosomal trafficking regulator): Lyst<bg>/Lyst<bg> PMID:6218091
- Map3k14 (mitogen-activated protein kinase kinase kinase 14): Map3k14<aly>/Map3k14<aly> PMID:16640660
- Mbl1 (mannose-binding lectin (protein A) 1): Mbl1<tm1Rala>/Mbl1<tm1Rala> PMID:17404294
- Mcpt1 (mast cell protease 1): Mcpt1<tm1Hrpm>/Mcpt1<tm1Hrpm> PMID:15236182
- Mcpt8 (mast cell protease 8): Mcpt8<tm1.1(HBEGF)Hkar>/Mcpt8<tm1.1(HBEGF)Hkar> PMID:20664169
- Mgl2 (macrophage galactose N-acetyl-galactosamine specific lectin 2): Mgl2<tm1.1(HBEGF/EGFP)Aiwsk>/Mgl2<+> PMID:24076051
- Mif (macrophage migration inhibitory factor (glycosylation-inhibiting factor)): Mif<tm1Dvd>/Mif<tm1Dvd> PMID:9892616
- Muc5ac (mucin 5, subtypes A and C, tracheobronchial/gastric): Muc5ac<tm1.1Evns>/Muc5ac<tm1.1Evns> PMID:21502330
- Nfatc2ip (nuclear factor of activated T cells, cytoplasmic, calcineurin dependent 2 interacting protein): Nfatc2ip<tm1.1Glm>/Nfatc2ip<tm1.1Glm> PMID:20133688
- Nfkb2 (nuclear factor of kappa light polypeptide gene enhancer in B cells 2, p49/p100): Nfkb2<tm1Sbn>/Nfkb2<tm1Sbn> PMID:9432973
- Nos2 (nitric oxide synthase 2, inducible): Nos2<tm1Liew>/Nos2<tm1Liew> PMID:7539113
- Otc (ornithine transcarbamylase): Otc<spf-ash>/Y PMID:7827141
- Pdcd1lg2 (programmed cell death 1 ligand 2): Pdcd1lg2<tm1Shr>/Pdcd1lg2<tm1Shr> PMID:16358363
- Pigr (polymeric immunoglobulin receptor): Pigr<tm1Fejo>/Pigr<tm1Fejo> PMID:17056558
- Plau (plasminogen activator, urokinase): Plau<tm1Mlg>/Plau<tm1Mlg> PMID:14688127
- Pou2af1 (POU domain, class 2, associating factor 1): Pou2af1<tm1Pjln>/Pou2af1<tm1Pjln> PMID:17568779
- Prf1 (perforin 1 (pore forming protein)): Prf1<tm1Sdz>/Prf1<tm1Sdz> PMID:12594834
- Ptafr (platelet-activating factor receptor): Ptafr<tm1Tksh>/Ptafr<tm1Tksh> PMID:14742561
- Rgs16 (regulator of G-protein signaling 16): Rgs16<tm1.1Drue>/Rgs16<tm1.1Drue> PMID:22593615
- Sdc1 (syndecan 1): Sdc1<tm1Cma>/Sdc1<tm1Cma> PMID:16495570
- Selenop (selenoprotein P): Selenop<tm1Rfb>/Selenop<tm1Rfb> PMID:18424738
- Sh2d1a (SH2 domain containing 1A): Sh2d1a<tm1Pls>/Sh2d1a<tm1Pls> PMID:11404475
- Slamf1 (signaling lymphocytic activation molecule family member 1): Slamf1<tm1Cpt>/Slamf1<tm1Cpt> PMID:15123745
- Stat6 (signal transducer and activator of transcription 6): Stat6<tm1Jni>/Stat6<tm1Jni> PMID:9492006
- Tbx21 (T-box 21): Tbx21<tm1Glm>/Tbx21<tm1Glm> PMID:11786644
- Tnf (tumor necrosis factor): Tnf<tm1.2Sned>/Tnf<tm1.2Sned> PMID:15832287; Tnf<tm1Gkl>/Tnf<tm1Gkl> PMID:15832287; Tnf<tm1Ljo>/Tnf<tm1Ljo> PMID:15832287; 1 more
- Tnfrsf1a (tumor necrosis factor receptor superfamily, member 1a): Tnfrsf1a<tm1Blt>/Tnfrsf1a<tm1Blt> PMID:10329607
- Tnfrsf1b (tumor necrosis factor receptor superfamily, member 1b): Tnfrsf1b<tm1Mwm>/Tnfrsf1b<tm1Mwm> PMID:10329607
- Tpsb2 (tryptase beta 2): Tpsb2<tm1.1Mfg>/Tpsb2<tm1.1Mfg> PMID:18354212
- Txk (TXK tyrosine kinase): Txk<tm1Pls>/Txk<tm1Pls> PMID:10213685
- Tyk2 (tyrosine kinase 2): Tyk2<E775K>/Tyk2<E775K> PMID:11313414
- Zbtb46 (zinc finger and BTB domain containing 46): Zbtb46<tm1(HBEGF)Mnz>/Zbtb46<+> PMID:22615130

Further genes annotated to more specific terms (3):
Nkg7, Batf2, Il27
